YBX3 (Y-box binding protein 3)
Homo sapiens, ChEA3 tissue library, ovary

Content: genes co-expressed with the factor in samples of this tissue

Co-expressed genes (300):
NSA2 OVCA2 VSTM1 ADIPOR2 CHTF8 EIF3J FXR2 CTDNEP1 PROSER2 EMC6 METAP2 STRAP WNT5B HOMER3 YKT6 NKX2-8 POLDIP2 EMD WBP11 FJX1 B4GALT2 MARVELD1 RRS1 SH3BP5L MT2A
EIF2S2 CLMB MED19 PYY2 POLR3G TBCA ENTR1 RGS10 DAZAP1 SNRPA MRPL37 ANXA6 POP1 TRABD2A MPDU1 PLEK2 SNX24 PTPN1 SNX12 COTL1 ITPA ALYREF MRPS24 PSMD2 OXSR1
PPP1R14B CDV3 CETN3 RAB11FIP5 DHX33 BAX CMAS WDR5 UBALD2 BORCS6 NPM3 BCL2L12 KRTAP2-3 RARS1 UBE2S SLX9 YBX1 CDC37 NDUFAF8 TEAD4 RP11-380G5.3 SNAPC2 RPL23P4 WDR77 HMGB1P21
TWIST2 MAPKAP1 BCAR3 CATSPER1 PABPC4 CHCHD2 RPS12 HMGA1 MRPS2 TPD52L2 UAP1 MRPS27 LRRC42 HCCS TATDN2 VASP SAAL1 C1QBP TSPO CLTB CDC42EP2 RPS27A DDX21 JPT1 TEX261
HEBP1 KRT10 CUL4A GAPDH CCT4 CYB5R3 TUBA1C TIPARP CCDC112 PPP2R2A NPM1 EIF5A ZMAT2 VAT1 ADRB2 BTF3 MMS19 SERBP1 SENP3-EIF4A1 SOX15 ME3 RPL13AP20 NECAP1 MRPL16 HMGB1P24
PA2G4 FUBP3 NFKBIL1 MOCOS PDSS1 RAB34 SF3B5 RP11-889L3.4 THG1L ATP1B3 BATF3 YWHAB UTP15 HMGN1P8 DKC1 BEX5 MCL1 AEN HNRNPA1P55 GRWD1 AC008592.3 GLRX2 CCDC86 EBNA1BP2 PITX1
DDX1 RUMY4 CTD-2510F5.6 NKX6-2 UBE2E1 SSR3 SSRP1 RAD17 RP11-55J15.2 TWNK FOXL1 PRMT5 PHF19 RRAS2 SLC35D2 SEC61G SUPT4H1 RP11-73M18.2 TMEM256 C12orf71 URM1 RPSAP15 TSR1 USP13 SRP68
NIPA2 NRDC PLD6 DDX56 TTC27 EMC8 FARSA POLD2 PABPC1 METTL23 RPL22L1 CDCA4 MAP4K4 INPP1 PARVB TSR3 FDXR RPS13 GADD45GIP1 RBFA PSMD3 FXN NOC4L MSRA GDAP1
AC144530.1 RRP36 TMEM171 EIF3D CITED2 FGF8 MOSMO SPAG7 DESI1 ECSCR GSTO1 CTD-2372A4.1 SLC75A1 CLPP TAF5 RPL26 TDG REXO2 RHNO1 DDX46 RPS23 TMEM97 RP11-104G3.2 HNRNPM SH2D5
FDX2 UBE2C LTBR PPP2CA FOXL2 TOMM34 LAYN ATAD3A TICAM1 RP11-74C1.2 PTP4A1 RP11-778J16.2 MB21D2 LDLRAD3 TARS1 GNA15 ELAC2 TOMM6 SPATA24 TRAM2 MRPL9 PAK2 ST3GAL4 VCF1 RPL36A
RANBP6 SEMA7A RABEP1 RUMY2 MAGOH FLNB RWDD1 GABBR2 SLC6A15 ARMCX1 DUSP5P1 NDUFS6 NT5C COL8A1 RPRML RPS29 RBM27 ACSL4 SENP3 MLH1 RPL10AP2 OCRL FKBP1A RP11-306K13.1 MLF2
ERCC2 RP11-715G15.2 CLDN11 PPIF PI4K2A RP11-10K17.3 IPO7 AKT1S1 P2RX5 ARL8A C11orf68 NME1 BASP1 SLC2A4RG GMPSP1 WRAP53 PINX1 BBC3 RPL23AP42 TPM3 USP10 CRACR2A MRPL11 EEF1B2 PPIA
